CBF2 binding targets (part 2 of 2)
Arabidopsis thaliana, Plant Cistrome DAP-seq (O'Malley et al. 2016)

Family: AP2EREBP
Product: C-repeat/DRE binding factor 2
GEO sample: GSM1925056
Assay: DAP-seq on PCR-amplified, unmethylated leaf genomic DNA
Peaks: 10689
Target rule: peak summit from 1,000 bp upstream to 200 bp downstream of the gene start

Genes with a peak near their start, continued:
AT1G64150, SYP61, AT1G28890, AT1G16022, AT5G46020, sks4, AT2G43440, AT3G43290, AT3G18170, AT4G36580, PERK4, PDX1.2, ACR3, AT3G22415, AT1G17545, AT5G20790, AT5G45920, AT5G06700, AT1G68940, PLA-I{gamma}1, XTH31, SPS2, DRH1, AT4G20220, AT1G18290,
AKRP, AT5G01850, EBF1, AT1G06070, CPK15, SCL21, AT4G22610, AT5G25030, AT1G08280, AT5G22320, AT3G25716, AT1G50660, AT1G03020, AT2G38870, AT1G08890, AT5G19230, BGLU3, HCF136, TCP17, AT2G34300, AT1G79660, AT3G01520, AT3G10440, AT1G62330, PYL11,
AT3G19680, ASG4, PP2-B11, AT1G16860, MIR848, AT3G17675, AT2G38690, SCAR2, AT1G33440, GATA6, CYP705A15, AT1G63810, MCM2, RDUF2, AT1G23600, AT5G38210, ARSK1, AT5G59480, AT5G17650, AT5G38490, ADT1, AT5G47229, AT2G38152, AT5G28442, AT1G01350,
AT2G15420, AT1G67950, AT2G01070, AT4G10520, AT3G48940, ABCI19, AT3G07940, AT5G05598, AT1G71828, CLE19, AT2G14846, ABCG12, AT1G20270, AT5G20225, AT2G35540, AT5G27990, AT5G35460, AT5G34829, AT3G07522, AT5G14440, AT1G11010, FLA15, AT3G04890, SUN1, AT2G47690,
AT3G24530, AT4G26095, ARC6, AT3G53140, AT5G09540, MTO3, AT4G01640, ckl4, ERD14, SNOR95, SDH1-1, FRA3, AT3G07860, AT5G55855, AT3G21371, AT3G12950, AT5G23350, AT2G41600, LCR31, AT4G34960, AT2G16810, AT2G24513, RLP32, AT1G11020, EYE,
AT4G22360, WVD2, AT2G32090, AT5G51250, AT2G37310, AT1G80990, AT1G07870, AT1G49390, HK3, AT5G35300, ROPGEF9, AT1G21790, AT3G25580, AT5G61510, AT1G34580, BAG4, AT5G17795, AT1G03730, SFR2, GLX2-5, CXIP1, REP, PES2, AT2G22340, SDE5,
AT1G77620, AT4G17180, TRM4, AT3G50850, AT5G25070, AT3G17130, AT1G51410, AT2G34450, AT4G28703, AT2G14000, AT4G38260, AT5G44850, AT1G30250, AT3G06640, PORB, PAO3, KT2/3, AT4G29400, AT1G54520, MPK20, MLO5, AT4G30780, AT4G28160, MTHFR2, AT2G41440,
AT3G55760, AHP5, AT4G21140, AT5G51090, AT3G25200, RANGAP1, AT4G22380, CYP72A7, AT1G08270, PRA1.E, AT2G01021, NDB4, AT3G14820, AT2G38410, AT4G38810, COR15A, MCM8, AT5G02815, SCRL23, NTMC2T5.2, AT4G11745, AT1G67920, AT3G04040, NAC100, AT5G59950,
LIP1, AT5G15740, AT4G31460, S1P, AT5G39785, AT4G13860, CAX2, ENODL1, AT3G09540, UBP25, RP2, AT5G64850, AT5G52550, AT5G57310, AT2G47250, sks15, AT3G26930, AT5G52450, TPR16, MYB5, AT2G36320, AT4G13970, CRK41, AT2G38465, ACA2,
GH9B8, AT1G61150, LBA1, AT5G53420, AT5G61290, AT3G43480, NRT2.7, AT5G63830, WAG2, AT5G61400, AT5G55600, AT1G69250, AT2G18010, AT3G09405, AT3G06035, GDU6, AT3G07010, AT3G03847, AT4G11180, AT2G43990, KEU, AT4G31441, AT4G36105, AT4G17590, EDA1,
AT5G05670, HKL3, CYP77B1, AGL98, AT1G34047, AT5G39370, LACS1, AT3G26782, AT5G20580, AT1G75600, MLO4, TBL20, AT4G17100, GAUT6, AT3G56470, AT2G37320, FLA8, AT5G04160, AT3G02750, MLP328, AT2G30032, AT1G64760, AT5G15750, AT2G23120, AT4G11900,
AT5G44330, ABCG32, ZYP1a, AT3G46050, RGF5, APG8A, AT1G27470, ZF14, AT3G54400, LGT9, AT1G51320, AT3G09870, ACS10, AT5G19370, AIP2, AT5G61940, AT1G06010, AT1G75990, ckl10, SULTR3;1, AT4G33060, DEG14, AT1G73020, AT2G19260, MIR169l,
AT1G16800, WIP4, AT3G50925, AT2G36570, COR413IM1, VPS24.2, Y14, ERD7, GRX480, AT3G19500, MIR868, PHOT2, LTI78, AT1G59960, TRX5, AT5G39940, CKL13, AT3G44798, AT4G17310, AT1G80980, AIRP1, TAS3b, AT3G27860, HSP81-2, RHA1,
AT1G25370, AT2G32350, AT1G27890, BPM1, AT1G55650, AT3G04140, AT1G60380, NAR1, AT1G77420, AT1G30350, AT2G28450, AT5G40310, AT1G28070, GLP9, RPL18, AT2G35470, AT3G57880, AT3G55840, AT4G15700, AT2G38430, AT4G14620, AT1G72070, AT3G44970, UGT73D1, AT5G11230,
AT1G80630, RAD23A, BGAL2, CS26, AT1G49250, AT1G02070, MC2, AT5G61412, AT4G32190, AT5G67510, CHL, AT1G16858, AT4G34480, PP2-A1, SK5, AT1G67350, SK21, PIPK11, AT1G27640, AT5G14210, Cpn60alpha2, AT1G28510, AT5G55580, DRB4, MIZ1,
RHA3A, AT1G45170, TAG1, AT1G28650, AT2G34060, ABCE2, AT1G63230, XTH13, AT2G01023, TRP1, LEA14, GPDHC1, ATS2, AT5G53260, TTN8, AT1G74330, AT1G10350, AT3G28950, AT2G47890, AT3G32180, AT2G21187, AT3G21945, AT2G41870, AT5G61710, AT5G39570,
AT3G57760, AT2G17630, AT4G28200, AT5G44565, AT2G25130, CBR, AT2G22088, AT3G51390, AT1G55630, AT3G14172, PAPS3, NAS4, AT3G55420, AT1G80640, TEX1, AT1G64405, AT1G70400, TIM13, AT3G22436, AT1G21470, AT4G09649, AN, AT2G02780, SIEL, AT3G01450,
AT4G19240, ATL2, AT2G42170, AT2G20784, AT2G39710, SRS7, AT5G43020, AT3G54804, bZIP70, AT1G76580, AT4G20840, AT2G10602, YUC7, AT3G25573, PBC2, AT1G44770, RGF2, AT2G21420, AT2G28720, AT5G15140, AT3G62620, AT5G63370, AT1G72190, SS1, MEF21,
AT5G58020, MGP1, RHS8, GSTU23, YAB5, AT5G11810, AT4G26860, AT1G06000, UGT73C7, AT1G05562, AT4G00030, PHT1;9, AT1G27710, AT2G17280, TOP3A, AT2G27500, HB-3, AT3G01570, AT3G24080, AT1G05030, AT1G45010, MLP28, VPS35A, AT5G10946, AT4G38410,
AT4G03610, AT1G33530, AT3G20720, AT3G51510, AT1G62730, AT5G59840, AT1G03620, AT5G48340, AT5G22540, AT4G09462, OSM34, RL2, AT2G23400, AT2G14095, AT2G40760, ABCG7, AT5G08200, XIB, PBC1, AT1G62760, PAP9, AT4G10130, AT2G03330, emb2411, G3Pp4,
DGD1, AT1G74370, SQS2, AT3G43490, CRCK3, AT5G55410, AT3G59052, AT5G66310, AT5G44360, AT2G39540, RLP33, AT5G47290, AT5G65620, STIPL1, AT4G38405, AT3G29170, AT3G59890, AT5G38340, RAD52-2, AT1G76020, AT5G01200, SERPIN1, AT3G15548, AT3G25727, AT5G44530,
ACBP5, OZS1, BIL4, AT1G53633, AT3G26950, AGL14, PGPS2, AT4G21740, AT4G34412, AT2G20635, AT3G05640, AT1G48745, AT4G18975, GlcNAc1pUT1, FP6, AT5G27470, AT1G03810, IDD16, AT3G20360, AT2G39240, PUB45, AT3G51090, AT4G21580, AT1G26235, AT4G15660,
AT3G25080, AT4G15475, MTR4, CCD7, AT1G20810, SHS1, USP, AT4G20030, MORF3, CHX14, AT2G25964, AT5G62510, AT1G75163, AT5G41620, AT4G10265, AGL58, scpl50, SOL1, AT2G41610, AT5G14680, AT2G33847, AT3G17720, AT3G15940, AT3G06070, AT1G32950,
AT4G17718, AT1G01210, AT5G38730, RECQL2, AGL15, AT1G04560, AT2G41120, KIN2, AT2G45670, AT3G57540, CYP71A19, AT2G25185, AT1G51805, UVI4, TBL16, AT2G05580, AT4G27585, TBL23, AT2G44830, BGLU8, PRA8, AT1G61750, AT1G03740, PPT2, AT2G31725,
AT5G42655, AT2G21180, AT2G15320, AT4G34760, AT4G26540, AT4G30830, BZO2H3, PLIM2b, AT3G29630, AT2G25735, AT5G41265, AT1G78480, EDA14, AT1G74350, EXL7, AT5G10400, BGLU17, XBAT33, AT3G61540, PDE338, AT1G47530, HVA22A, AT5G66060, MEE44, PROT2,
PP2C5, AT4G25930, UBC7, AT1G55615, AT3G49230, TET3, AT4G11177, AT1G66760, AT1G68470, HMT3, EXO70H3, AT4G08868, AT4G23930, AT2G13660, AT1G24600, PFK5, UBL5, AT2G04865, ELC, DGR1, AT1G77840, AT5G24340, AT3G60730, PLDALPHA1, AT3G62240,
PFD1, AT2G43930, AT3G21460, CIPK2, AT3G14870, AT3G42150, AT4G19480, AT3G18230, AT1G20460, AT4G10740, AT3G47840, AT2G42150, MYB65, CEV1, OEP16-1, NF-YB3, ORC6, AT4G07965, AT2G17845, AT1G62301, AT5G51180, AT2G24945, AT1G56350, AT4G18650, AT3G48460,
AT4G16270, COL3, ABCB9, AT3G46570, LBD9, AT2G04480, CYP707A4, G6PD5, RGF6, AT1G36030, AT3G14320, GG1, AT4G17453, PERK7, DGK1, MEE4, LRL3, AT3G25990, LDL1, AT4G31030, AT2G31850, GLR3.4, SEH1H, AT5G02021, AT3G22510,
AT5G02540, RHON1, XTH20, AT4G19670, CYP96A4, AT5G51130, IQD20, AT3G01360, AT2G20805, CHR1, RALFL11, ARF16, AT1G20967, AT5G41470, AT3G17400, AT2G46120, AT4G17760, AT1G09483, AT3G30460, KDTA, LARP6a, AT2G31940, AT3G44800, AT5G05750, AT1G35180,
PYL13, AT3G45443, COR314-TM2, NAC027, AT5G20160, AT5G17590, AT3G22850, HAL3A, AT1G26490, AT1G75891, AT3G01560, AT5G39230, AT5G08390, AT4G36440, WRKY75, NIC3, MIR390a, AT1G76050, AT2G18193, BT2, AT1G21350, AT5G41280, AT3G13140, AT3G05170, LEA3,
AT5G40790, AT4G18450, AT5G35830, AT5G17840, AT3G45020, AT1G80230, PRP40C, FU, AT1G66480, UCC3, AT5G16210, SUS2, AT5G25752, AT3G51265, GAUT10, AT2G37585, AT5G45730, AT4G22165, AT3G49830, TH9, AT1G61590, AT4G04990, AT2G47850, GILP, AT2G32070,
AT5G03660, CR4, AT1G27213, HSFA9, BNS, AT4G10112, AT3G55930, AT2G34910, AT5G38600, AT3G01572, AT5G16280, RTNLB13, AT3G57780, AT1G62181, AT3G01325, PH1, AT1G17630, MSH6, AT3G04270, APR2, AT5G28931, AT1G67820, GolS3, AT2G16290, AT4G28150,
AT4G39952, AT2G05500, AT4G32530, AT3G43280, IAA5, AT1G13370, AT1G68570, XXT4, LCR72, SD3, AT1G70050, AT1G79600, AT4G30100, AT1G18460, FtsHi1, BT3, AT1G64490, AT3G20390, AT5G06755, AT3G50380, AT3G53965, GIP1, LRS1, AT1G67365, RAB18,
ABCG5, emb2394, RCD1, PRP4, GSTU6, AT5G27460, UBC12, AT1G14680, AT5G06790, AT1G80133, AOP3, EML3, GATL3, U2.2, AT4G01000, AT5G11650, AT1G28690, AT1G06640, AT5G11850, AT4G35030, PEX3-1, AT1G77880, AT3G06895, MAN1, AT2G42450,
AT1G35375, AT1G26500, CYP83A1, AT1G60200, SR34a, AT5G01881, AT5G39365, AT1G63310, AT2G37370, MST1, AT1G16520, AT3G13910, AT1G33670, AT2G27830, MEF20, AT5G14370, CYP71A13, AT2G03913, TAF8, AT4G08555, AT2G45590, COR47, AT4G10940, ROC5, AT5G01170,
BGLU1, AT2G42425, AT1G51090, AT5G67170, NPH4, AT4G28930, AT2G43630, AT2G21237, ARAD2, AT5G01290, AT1G14670, RAV1, AT5G07322, AT5G38820, AT1G32470, IAA28, CLPS3, ROC3, AT1G48720, AT2G21640, AT5G55893, MYB3R-5, AT5G11325, AT2G03110, AT5G03030,
AT1G08845, AT3G50337, AUG4, AT1G09794, AT1G68770, AT5G55400, AT4G02760, AT3G05390, AT5G45230, SOS3, MIR319c, AT1G76640, AT4G12240, AT4G28460, MHX, AT5G48540, ChiC, UBC13, AT2G19780, AT4G14490, AT3G55290, UNE9, UMAMIT11, AT1G08760, AT2G37810,
APK2B, AT1G34110, AT1G20920, AT3G26470, FAR1, RAB1C, EGY2, AT3G16680, AT4G32800, GDPD4, NATA1, NRP1, AT1G32172, AT1G25682, AT4G04340, AT1G23270, AT4G27530, AT4G16940, CRK32, AT1G65342, MSS1, AT1G16705, MCT2, VLN3, AT2G44060,
AT1G16840, AT4G16140, LCR68, TBL28, SP1L5, UNE18, A/N-InvA, CRF2, AT1G58248, AT5G42905, AT3G05400, AT5G39493, AT1G26640, AT3G19630, AT2G18190, AT4G24160, EDA11, AT1G59833, LCAT3, MS3, AT1G72430, GH9C3, PPL1, AT5G01030, AT1G10585,
AT3G14560, AT1G11655, AT1G24330, AT5G24570, AT3G28450, AT2G04090, AT5G57000, AT1G58235, AT4G00160, AT4G09560, AT5G17830, AT4G26940, AT3G55570, GSTT2, AT2G35080, RACK1C_AT, AT1G19040, AT1G27150, AT3G27140, PYL7, RAP2.9, AT4G24805, Tic20-I, AMR1, RIC1,
AT1G32928, AT1G44780, AT2G41231, AT4G34540, RECA2, AT1G11608, AT1G30630, AGL23, AT4G12432, GATA11, ADF11, AT3G19470, AT1G75670, AT5G48655, AT4G39170, AT3G57020, SUN2, AT1G11560, AT1G28500, XTH6, AT1G02660, ATX1, AT4G01700, AT2G44660, BGLU25,
AT1G66360, AT1G78620, AT1G61390, AT1G15825, AT1G31150, DL1D, AT1G71850, SCL14, GLR2.3, HP6, CNGC10, CAM5, AT1G68250, AT5G54855, EMB3011, PEL3, AFP2, AT5G15581, CYP706A1, AT2G29620, AT4G33800, AT5G35510, CLPS5, AT2G45710, AT1G72160,
AT2G39210, AT3G07910, AT5G49555, AT1G23300, PUP14, AT5G43950, PFI, GLCAK, DBP1, BCA5, AT1G60580, PnsB2, AT5G67090, AT3G21465, AT1G04625, AT1G09730, BIG, AT1G49750, AT5G47380, ASPGA1, APPB1, AT5G49320, MSR2, MES3, ABCA2,
AT4G20210, AT4G01310, LCR75, AT3G05510, AT2G46930, RWA2, AT2G44800, AT4G33380, AT2G16800, AT1G01305, ECR1, AT2G42320, AT4G01140, AT5G10410, AT4G18530, AT5G52552, AT3G15570, EMB1687, AT5G13830, AT1G69790, UBP20, RHA3B, AT1G10747, AT5G61990, AT1G44542,
AT4G27020, AT5G16160, AT5G62350, CINV1, RFC3, AT1G04430, AT4G21890, SUT2, ATAF2, AT1G33170, MKK10, AT1G77940, AT4G23540, AT4G25707, AT1G76065, AT4G33355, AT1G23610, AT5G41950, AT1G51380, AT3G54802, TPR3, PRA1.B4, AT2G31010, UBP1A, AT1G67105,
AT1G44085, AT3G42660, AT1G53010, AT2G43140, OFP7, AT5G06165, UPL2, AT4G19720, PIL1, CYP96A5, AT1G77780, NF-YB7, AT1G80580, PUB22, MORF1, SPS2F, SYP21, AT5G36210, LTPG2, AT2G40400, TMT2, SYP123, AT2G16881, AT3G03580, LHCA1,
AT2G33705, AT5G65300, AT3G43250, CER7, Nek7, AT1G76185, AT1G60525, SLAH1, HIPP20, AT5G25754, AT1G54920, AT3G45260, PSBO1, AT1G07901, AT2G22900, PFK3, AT1G53340, GAUT1, AT1G73850, AT1G76700, AT3G50751, AT3G47800, FLA16, AT1G77680, AT2G43445,
AT2G36130, SOS2, AT1G71740, AT2G20835, AT1G10090, PRK5, PIA1, AT1G18440, AT5G41460, AT5G06865, AT3G29797, AT3G60080, AT2G19080, AT3G02645, AT4G33070, AT3G13226, BAM6, AT2G37730, NAC069, AT1G71760, AT1G26100, PHB2, PDE247, BUBR1, AT1G55590,
AT2G41130, BSK9, AT1G53039, AT2G41730, AT3G24517, TGA3, AT5G05190, AT4G14746, AT1G79160, TOR, AT3G45040, AT3G61260, AT2G01790, MYB99, PP2A-1, OEP37, AT2G41342, AT5G18630, AT5G03100, AT1G17940, AT1G35430, AT3G09030, APE1, GulLO2, RCI3,
AT4G13615, PERK8, PSBQA, AGD8, AT3G53820, AT5G64780, AT2G25737, AT1G06650, AT1G08530, AT5G27510, AT1G04670, PP7, AT5G58610, AT3G06170, AT4G36052, ATPUP13, AT5G52410, AT5G23900, ckl8, AT1G16850, AT2G16595, AT5G41500, AT5G66780, AT5G39560, AT4G36640,
AT1G76920, ERD10, AT5G02090, AT4G37295, DPA4, AT4G31140, AT1G33265, PDIL1-5, AT1G50870, AT5G05430, AT3G09980, AT1G54290, PnsB1, AT3G17640, AT4G14530, NTL8, ACT8, AT5G10900, PAB6, AT4G27590, AT2G22070, RPL3B, COX6B, AT5G35100, FZF,
VEP1, PK1B, AT2G45910, AT5G25360, GALS1, AT3G55470, AT4G16450, PDF2.1, AT1G11390, AT5G33439, CAK4, FIB, AT1G51370, AT3G02250, FRS6, CYP76C6, AT3G54940, AT3G09750, AT5G56140, AT3G52742, EXLA2, AT1G30640, CRD1, AT2G22590, AT3G12350,
AT1G06170, AT2G40460, AT4G12890, AT3G05130, AT1G66510, VDAC4, RMR1, AT3G01810, AT1G54670, AT1G47730, SAUR28, AT2G05995, AT5G22490, AT4G11845, AZG1, AT3G08636, NIG, UBP13, AT1G33230, SRT1, AT4G35690, AT4G27880, COX17, AT5G52580, KIN1,
NAC094, GRF1, AT4G21300, AT3G57210, AT3G03320, AT3G03070, MIR169f, AT1G52100, AT2G04100, AT5G66840, AT5G42370, AT3G25805, AT4G17098, AT1G67360, TIM17-1, AT3G50190, AT5G25530, AT5G55856, AT1G58090, RSH2, AT1G03700, AT4G21570, AT2G45820, AT2G47680, ETG1,
AT3G30841, AT4G08867, EMB2423, AT3G17080, AT2G16020, AT1G60400, AT4G24090, Cpn60beta4, GSA1, BGLU7, GAE6, AT3G28230, AT5G42570, AT1G10150, AT5G13200, AT3G11950, AT4G08691, AT1G73920, PP2-B6, AT2G05400, MRL7-L, VHA-A2, TAF13, AT4G34332, AT1G78010,
ACA4, AT2G03565, AT1G77600, JAX1, CXE13, SNRK2.7, AT4G03180, SCAMP2, AT4G13400, TBL41, AT2G17080, AT5G34869, AT4G14090, COB, MYBC1, AT3G62528, AT2G16990, COQ3, AT4G32050, AT5G18360, AT2G39100, STOMAGEN, AT3G47540, AT5G11425, AT2G47844,
BARD1, AT1G73180, AT2G38010, MIR824, AT3G14220, AT1G76000, AT2G16750, AT1G78760, ARPN, CP1, AT3G14431, AT1G19530, AT1G55625, AT3G14430, AT2G25697, AT3G01490, AT2G24615, SRO3, GolS1, GH3.1, AT2G40560, OBP1, AT5G41590, AT2G37910, WRKY25,
MGD1, AT2G13960, AT3G24180, AT5G24760, AT3G57470, AT3G50845, OFP6, AT2G38365, AT5G56570, AT1G68270, IP5PII, AT5G52660, AT1G11850, AT5G22180, DOF6, FBW2, MPK12, AT5G57300, CYP81D5, AT3G11405, AT5G19740, ACD32.1, AT5G01150, AT5G45910, AT3G03852,
SEN2, AT2G12290, AT4G12825, AT1G70000, CRF4, AT5G10820, AT4G21902, AT4G17140, emb1473, AT4G33960, AT1G36095, AT1G50290, AT4G07950, AT5G55330, LOI1, ATECP31, SPL12, VIK, AT3G44950, AT3G15710, AT3G29800, AT3G15357, WIN1, AT3G07200, NRT1.7,
AGL24, AT5G23989, AT5G19960, CYP705A23, AUL1, CRF3, AT3G05000, AT5G60470, AT3G62200, SAT32, AT5G40600, UBC1, AT3G25840, VPS46.2, AT1G12990, AT5G59080, CEJ1, AT1G68070, AT2G01060, AT5G18970, AT1G17350, AT1G80060, AT3G25577, ELO3, AT5G06980,
U2AF35B, UBP7, AT5G02615, AT5G10730, AT1G12244, AT1G63820, AT4G13130, AT1G19960, MIR398a, AT2G04080, DI21, TUA3, AT3G16780, AT5G05790, AT1G02210, TGA1, SWEET10, AT5G60990, RSZ22, TIM50, AT5G49610, AT5G66810, GOS12, AT4G16490, AT3G55680,
ATI1, AT3G63340, AT3G63360, AT4G00467, AT4G16150, AT1G04945, TBL2, AT4G29390, GSTF6, AT1G78530, PDK, AT2G24300, PDC3, AT2G10940, AT4G39838, AT5G09380, CDKB1;2, AT1G48145, ZAR1, AT1G75860, AT3G22070, MOS2, SHI, AT5G34870, AT5G11770,
AT2G24560, AT1G55365, AT1G71730, AT5G46730, AT1G14590, VAB1, AT2G06500, AT5G66150, PLSP1, FTSH11, AT1G12440, AT5G61050, AT2G14070, AT3G11890, SDH2-1, AT1G36150, ERF5, AT2G16360, URH1, AT1G54420, GSTU10, AT3G61010, AT3G58820, BIN2, AMK2,
AT5G59240, AT5G48350, AT3G43220, RGF9, AT3G06778, AT2G29654, AT1G64580, AT5G55505, AT4G14330, AT3G05685, AT5G15910, AT5G17460, KOM, AT5G40405, IPT3, MSR1, AT3G58270, AT5G49920, AT3G62000, AT3G09550, AT4G21930, MIR860, BGLU42, AT4G34415, AT5G19070,
AT2G41810, AT2G44175, TAS1B, PIS2, RABA1f, AT3G28700, SSI2, COL5, ROF1, AT3G27025, 3BETAHSD/D1, GTB1, AT3G19970, AAPT1, AT1G65490, ESE2, AT1G19110, OEP7, UMAMIT29, AT2G20480, CRY2, EXPA12, ER, GAUT14, AT4G18520,
AT5G64480, AT3G49925, AT2G35580, AT1G67310, THM1, HTA7, PRF5, AT5G22840, AT5G14450, VDAC2, DGK7, ABCI10, COL4, AT2G32040, RAD4, UGT78D3, AT1G32337, LOX5, THIC, GAUT11, AT3G13580, AGP18, AT3G13686, PLP3a, AT1G15590,
AT4G30825, AT1G63340, AT2G31990, AT2G16019
